Gene list: Glycerophospholipid metabolism
Species: Drosophila melanogaster
Database: FlyEnrichr library KEGG 2019
Set type: genes taking part in a curated pathway

Genes (63):
- sws (swiss cheese)
- Gpo1 (Glycerophosphate oxidase 1)
- CG11438 (uncharacterized protein)
- Pld3 (Phospholipase D family member 3)
- CG30503 (uncharacterized protein)
- CG14507 (uncharacterized protein)
- Agpat4 (1-Acylglycerol-3-phosphate O-acyltransferase 4)
- Gpo3 (Glycerophosphate oxidase 3)
- CG18858 (uncharacterized protein)
- CG11425 (uncharacterized protein)
- Pis (Phosphatidylinositol synthase)
- Apt1 (Acyl-protein thioesterase 1)
- CG2201 (uncharacterized protein)
- CG3009 (uncharacterized protein)
- Gnpat (Glyceronephosphate O-acyltransferase)
- Dgkepsilon (Diacyl glycerol kinase epsilon)
- Pcyt1 (Phosphocholine cytidylyltransferase 1)
- CG15450 (uncharacterized protein)
- bbc (bb in a boxcar)
- Gpdh1 (Glycerol-3-phosphate dehydrogenase 1)
- CG31683 (uncharacterized protein)
- wun (wunen)
- CG34384 (uncharacterized protein)
- CG7149 (uncharacterized protein)
- sPLA2 (secretory Phospholipase A2)
- Pect (Phosphoethanolamine cytidylyltransferase)
- CG12746 (uncharacterized protein)
- Pcyt2 (Phosphocholine cytidylyltransferase 2)
- rdgA (retinal degeneration A)
- GXIVsPLA2 (GXIVsPLA2)
- LPCAT (Lysophosphatidylcholine acyltransferase)
- Agpat1 (1-Acylglycerol-3-phosphate O-acyltransferase 1)
- nes (nessy)
- mino (minotaur)
- CG31140 (uncharacterized protein)
- Gpat4 (Glycerol-3-phosphate acyltransferase 4)
- Cds (CDP-diacylglycerol synthase)
- CG4757 (uncharacterized protein)
- CG43345 (uncharacterized protein)
- frj (farjavit)
- Gpdh2 (Glycerol-3-phosphate dehydrogenase 2)
- Pisd (Phosphatidylserine decarboxylase)
- CG33116 (uncharacterized protein)
- Ace (Acetylcholine esterase)
- Pss (Phosphatidylserine synthase)
- wun2 (wunen-2)
- CLS (Cardiolipin synthase)
- iPLA2-VIA (calcium-independent phospholipase A2 VIA)
- CG11437 (uncharacterized protein)
- Gpo2 (Glycerophosphate oxidase 2)
- laza (lazaro)
- CG2818 (uncharacterized protein)
- Lpin (Lipin)
- Taz (Tafazzin)
- ChAT (Choline acetyltransferase)
- Pld (Phospholipase D)
- GIIIspla2 (Phospholipase A2 group III)
- PGS1 (Phosphatidylglycerophosphate synthase 1)
- Agpat3 (1-Acylglycerol-3-phosphate O-acyltransferase 3)
- CG8745 (uncharacterized protein)
- CG11426 (uncharacterized protein)
- Dgk (Diacyl glycerol kinase)
- eas (easily shocked)
